cleavage furrow formation
Danio rerio, Gene Ontology annotations

Generation of the cleavage furrow, a shallow groove in the cell surface near the old metaphase plate that marks the site of cytokinesis. This process includes the recruitment and localized activation of signals such as RhoA at the site of the future furrow to ensure that furrowing initiates at the correct site in the cell.

Identifier: GO:0036089
Parent terms: is a cytokinetic process; is a plasma membrane invagination; part of cytoskeleton-dependent cytokinesis
Child terms with annotated genes: mitotic cleavage furrow formation (1)
Aspect: biological process
Evidence codes: IBA biological aspect of ancestor; IMP mutant phenotype; ISS sequence or structural similarity

Genes annotated directly (2):
- aurkb (aurora kinase B): acts upstream of or within, IMP PMID:19543364 | involved in, ISS
- kif23 (kinesin family member 23): acts upstream of or within, IMP PMID:18313658

Genes annotated directly: involved in, IBA (5):
spire1a, snx9a, snx9b, snx18a, spire2

Further genes annotated to more specific terms (1):
dchs1b
